Urine phosphorous concentration above normal
Homo sapiens, Enrichr library DisGeNET

Set type: genes associated with a disease
Resource: https://www.disgenet.org

Genes (31):
ALDOB, ATP7B, CASR, CDC73, CLCN5, COA5, COA7, COA8, COX10, COX14, COX20, COX6B1, CTNS, DMP1, EHHADH, ENPP1, FASTKD2, FGF23, GCM2, HNF4A, MEN1, MT-TN, MT-TS1, NHERF1, OCRL,
PET100, PTH1R, SCO1, SLC2A2, SLC34A1, TACO1
